Organism: Homo sapiens
Source: miEAA, MNDR precursor

microRNAs (1):
- hsa-mir-1-1

microRNA set: Essential hypertension
